Gene list: PMC3369932-pgen.1002751.s026.pdf-46-LRRK2 LRRK2
Species: Homo sapiens
Database: Enrichr library Rummagene kinases
Study: PMC3369932
Set type: gene sets mined from supplementary tables of open-access papers
Resource: https://rummagene.com/

Genes (32):
- AJUBA (ajuba LIM protein)
- APH1A (aph-1A gamma-secretase subunit)
- ZNF652 (zinc finger protein 652)
- PBX1 (PBX homeobox 1)
- ZFAND6 (zinc finger AN1-type containing 6)
- FLYWCH2 (FLYWCH family member 2)
- GBP1 (guanylate binding protein 1)
- CHD4 (chromodomain helicase DNA binding protein 4)
- TGFBRAP1 (transforming growth factor beta receptor associated protein 1)
- SC5D (sterol-C5-desaturase)
- TTC39B (tetratricopeptide repeat domain 39B)
- ILF3 (interleukin enhancer binding factor 3)
- AKT3 (AKT serine/threonine kinase 3)
- NPEPL1 (aminopeptidase like 1)
- ATP2C2 (ATPase secretory pathway Ca2+ transporting 2)
- GOSR1 (golgi SNAP receptor complex member 1)
- RNASEH1 (ribonuclease H1)
- GART (phosphoribosylglycinamide formyltransferase, phosphoribosylglycinamide synthetase, phosphoribosylaminoimidazole synthetase)
- NUP62 (nucleoporin 62)
- ZBTB44 (zinc finger and BTB domain containing 44)
- MKLN1 (muskelin 1)
- PCED1B (PC-esterase domain containing 1B)
- HS6ST1 (heparan sulfate 6-O-sulfotransferase 1)
- GBP3 (guanylate binding protein 3)
- AASDH (aminoadipate-semialdehyde dehydrogenase)
- EEIG2 (EEIG family member 2)
- GBP2 (guanylate binding protein 2)
- NFATC4 (nuclear factor of activated T cells 4)
- DNAJB5 (DnaJ heat shock protein family (Hsp40) member B5)
- AFF4 (ALF transcription elongation factor 4)
- TAC3 (tachykinin precursor 3)
- FFAR1 (free fatty acid receptor 1)
